regulation of smooth muscle cell differentiation
Homo sapiens, Harmonizome dataset GO Biological Process Annotations 2023

Any process that modulates the frequency, rate or extent of smooth muscle cell differentiation. (Gene Ontology, GO_0051150)

Link: http://amigo.geneontology.org/amigo/term/GO_0051150
Set type: biological process
Association: gene-biological process associations from curated gene annotations
Measurement: association by literature curation

Genes (7):
FOXO4, SRF, FGFR2, OLFM2, MYOCD, RBPMS2, EREG
